Erythrocytes, Blood
Homo sapiens, singleCellBase

Subtypes: Proliferating erythrocytess; Mature erythrocytes; Megakaryocyte-erythrocytes progenitors
Papers: PBMC fixation and processing for Chromium single-cell RNA sequencing | Role of alternative polyadenylation dynamics in acute myeloid leukaemia at single-cell resolution | Single-Cell Transcriptome Analysis of CD34+ Stem Cell-Derived Myeloid Cells infected with Human Cytomegalovirus | A general approach for detecting expressed mutations in AML cells using single cell RNA-sequencing | Molecular heterogeneity unravelled by single-celltranscriptomics in patients with essential thrombocythaemia
Tissue: Blood

Markers, PMID 30016977 (2):
HBG1, HBG2

Markers, PMID 30810468 (1):
HBA1

Markers, PMID 30949159 (1):
- HEMOGLOBINS

Markers, PMID 31413257 (1):
- HBA1 (hemoglobin subunit alpha 1)

Markers, PMID 31610612 (5):
- HBG1 (hemoglobin subunit gamma 1)
- TFRC (transferrin receptor)
- CD59 (CD59 molecule (CD59 blood group))
- GYPA (glycophorin A (MNS blood group))
- HBG2 (hemoglobin subunit gamma 2)

Markers, PMID 31610612 (5):
CD34, CD45RA, FLT3, CD38, IL3RA

Markers, PMID 31610612 (5):
CD34, CD45RA, CD38, IL3RA, FLT3

Markers, PMID 31610612 (5):
- CD34 (CD34 molecule)
- CD38 (CD38 molecule)
- CD45RA
- FLT3 (fms related receptor tyrosine kinase 3)
- IL3RA (interleukin 3 receptor subunit alpha)

Markers, PMID 31719197 (1):
- HBA1 (hemoglobin subunit alpha 1)

Markers, PMID 32386542 (7):
KLF1, APOE, APOC1, CSF2RB, TFR2, EPOR, CNRIP1

Markers, PMID 32415257 (1):
HBA1

Markers, PMID 32470390 (1):
- HBA1 (hemoglobin subunit alpha 1)

Markers, PMID 32614947 (2):
- KLF1 (KLF transcription factor 1)
- GYPA (glycophorin A (MNS blood group))

Markers, PMID 32747814 (4):
CD3D, CD3E, HBB, IL7R
